Organism: Homo sapiens
Source: ChEA3 tissue library, cervix
Content: genes co-expressed with the factor in samples of this tissue

Co-expressed genes (300):
DDI2, PIP5K1A, AC013410.2, PRPS1P2, RP11-240B13.2, HSFX2, RP11-927P21.12, RPEL1, RP4-592A1.2, MYOCD, DUX4, RP11-460B17.1, ST8SIA3, RP11-302M6.4, COX7A2P1, SERBP1P4, MIPEPP1, AC013410.1, MED1, AC006987.4, SNX18P7, AC005351.1, IGKV1OR2-108, GABRB2, EIF4HP1,
AC016909.2, RP11-927P21.6, MTND4LP9, ANP32CP, GTF3AP1, HIPK2, COX6CP10, DAMA-236L13.20, GTF2IP9, RP11-667M19.5, NUTM2HP, ATP5MFP6, FABP5P15, RP11-692E14.1, RP4-581O6.1, H3P26, RP4-612C19.2, MYL6P2, RP11-512F24.1, AC013286.1, BANF1P1, SNRPGP3, WFDC12, ZSCAN5DP, PHB1P2,
RP13-685P2.7, AIG1P1, AC131056.6, RP11-478C1.8, RP11-109M19.4, RAC1P7, DADB-127H9.10, RP3-407E4.3, RP11-356O22.4, MYBPH, KRT8P4, RP11-382D8.3, RP11-57B24.2, UBQLN1, SEPTIN7P1, CTC-493P15.2, DPRXP3, TPM3P1, H1-1, PHF5AP1, RP11-624D20.1, RP3-348I23.3, ATP5MC1P6, GGT8P, MORF4L1P1,
ATP6V0CP2, RP3-406A7.5, ZNF29P, AC079741.2, CTC-830E23.1, AMMECR1LP1, RP11-95J11.1, MINDY4, RLIMP2, RP11-81B10.2, OCLM, CYCSP11, NOP9, COX5BP2, COX6B1P5, RP11-62J1.3, RAP1AP, AC010132.11, RP11-241J12.1, UBE2E1, RP11-764I5.1, DRC11, GATA1, AC007312.3, MROH5,
RANP9, RPS2P41, NBPF2P, ALG3P1, TRAJ30, CTD-2339M3.1, RPS3P2, MRPL35P1, RP11-20I20.1, AC083862.6, CBX3P5, RP11-174O3.3, MTATP6P24, RP11-309L24.6, TTC23L, TBCAP2, C1orf146, PDE1C, RP11-46A10.6, RP11-504G3.4, DMRTC1, MTCO3P2, AADACL3, BX072566.1, UBE2CP1,
RP3-497J21.1, DMRTC1B, RP11-9M16.3, RP5-1073F15.1, RP4-758J24.4, AC005033.6, OR5BH1P, LDHAL6FP, RP11-95I19.2, AURKC, RP11-410C4.2, POTED, COLEC10, SPDYE21, COQ10BP2, RP11-63A23.2, H2AZP4, RP11-572M11.2, NUTM1, RCVRN, MARK3P3, TMEM72, HDAC1P2, TBX20, RHBDL3,
AC023271.1, RP11-101O6.2, RP11-457I16.4, SYCP2L, RP11-731C17.1, TNPO3, EIF4BP5, COX7CP1, AC114812.9, TMTC2, TEX38, PBX2, RP11-629O1.3, FSTL4, RPL12P44, OR7E117P, AVPR2, ANGPTL8, CAB39P1, KRT17P7, CTD-2228K2.2, SLCO2A1, ANO7, CHCHD4P3, YPEL5P2,
OR6W1P, CTD-3088G3.4, RPS20P33, FOSL1P1, OR52J1P, RP11-8L18.2, FCF1P7, TCF20, MFSD1P1, CHIAP2, TMPRSS6, BTF3L4P1, LL0XNC01-131B10.2, CTD-2017C7.3, RP11-692M12.5, OR7E155P, RP11-726G23.12, RP11-641C17.1, MTPN, RP11-548K12.12, KCNIP3, AP000351.4, MAP2K4P1, RP11-167P22.4, RACGAP1,
RBMS1P1, RP11-214K3.5, RP11-831F12.3, RP11-662B19.1, GABRQ, TGM4, RP11-328C8.2, SELENOV, RP11-11N6.1, RP11-427P5.3, AC010878.3, RCC2, CHODL, LRRC38, PHC1P1, HSPE1P2, AL121578.7, OCM, KIF25, RP11-248E9.4, PLET1, INSRR, PTPRT, RP4-814D15.1, RP11-268I9.1,
RPS15AP10, MYO16, DNAI2, COX6CP13, TNMD, AC005488.11, RP3-425C14.6, ATP1B1P1, MARK2P9, RP11-82K18.2, FBXW4P1, POGZ, SORCS1, ZCCHC2, CCT7P1, SH3GL1P1, SPRING1, RP11-12A20.11, RP11-1060J15.3, RP4-581F12.1, AC007256.5, RPS14P4, RP11-255A11.4, RGP1, ARK2C,
NLRP6, IKZF4, RP11-438J1.1, RP11-1281K21.9, DYRK1A, RP11-17P16.2, RP11-291L19.1, PIGCP1, RP3-466I7.1, RP11-325E14.5, PPIAP30, RP11-95P9.1, RPL7P26, ARL5AP2, NACAD, HNRNPH1P1, RP11-206F17.2, NUCKS1, MORF4L1P7, BNIP3P42, CTC-432M15.3, ZNF488, SHMT1P1, MTCYBP14, CACNA2D4,
NANOGP5, RP11-556O9.3, RP11-797H7.1, CH17-296N19.1, CTB-2L9.1, AC018634.9, MYT1, ARR3, CBLN3, DEFB132, LVRN, CTD-2146O16.1, AC080125.1, VSTM2B, AP000687.1, MRAP2, ADGRG4, ZNF664, ZSWIM5P1, PHB1P15, SLC13A4, BP-2171C21.5, SLAIN2, TAF5L, B4GALNT1

Transcription factor: HOXB9 (homeobox B9)
